sialadenitis
Danio rerio, Alliance of Genome Resources disease annotations

A salivary gland disease that is characterized as an infection of the salivary glands.

Identifier: DOID:10303
Synonyms: chronic sialadenitides; Chronic Sialadenitis; irradiation-induced sialadenitides; Irradiation Induced Sialadenitis; Salivary Gland Adenitides; Salivary Gland Adenitis
Parent terms: is a salivary gland disease
Evidence codes: IEA electronic annotation

Associated genes (1):
- cd4-1 (CD4-1 molecule): implicated via orthology, IEA based on Cd4 (Rno)
